Organism: Homo sapiens
Source: Enrichr library Orphanet Augmented 2021
Set type: genes associated with a disease
Resource: http://www.orphadata.org/

Genes (101):
ANAPC1, ATAD5, AURKB, BRCA1, BUB1B, CAD, CCNF, CDC25A, CDC45, CDCA3, CDT1, CENPF, CENPO, CHAF1A, CHAF1B, CHTF18, CLSPN, DBF4B, DDX11, DDX12P, DHFR, DNA2, DNMT1, ERCC6L, ESPL1,
EXO1, EXOSC2, FANCA, FANCD2, FANCI, FOXM1, GCN1, GINS1, GINS2, GINS4, GTSE1, HASPIN, HAUS5, HCFC1, HELLS, HNRNPL, ILF3, INCENP, KIF11, KIF18B, KIF22, KIF2C, KIFC1, KNL1, KNTC1,
LIG1, LMNB2, MCM10, MCM2, MCM3, MCM4, MCM5, MCM7, MCM8, MKI67, MYBL2, MYO19, NASP, NCAPD2, NCAPD3, NCAPG2, NSD2, NUP155, NUP188, NUP205, ORC1, PAXIP1, PDCD11, PFAS, PIF1,
PLK1, POLA2, POLE, POLQ, POLR1A, PRC1, PRKDC, RAD54L, RCC2, RECQL4, RFWD3, SF3B3, SMC1A, SNRNP200, SPAG5, SPC24, TCOF1, TICRR, TIMELESS, TMPO, TONSL, TROAP, TTF2, UHRF1, WDR62,
XPO5

Gene list: Facial dysmorphism-immunodeficiency-livedo-short stature syndrome ORPHA:352712
